Organism: Homo sapiens
Source: Harmonizome dataset TISSUES Text-mining Tissue Protein Expression Evidence Scores
Set type: tissue
Association: protein-tissue associations from automated text-mining of biomedical literature
Measurement: association by text-mining

Genes (935):
NES, SHH, GFAP, ATOH1, PAX6, OLIG2, HES5, MYO7A, NOTCH1, VSX2, SYP, ENO2, DES, CDH2, OTX2, FOXG1, FGF8, CALCA, PAX3, ASCL1, PAX2, NKX2-2, POU4F3, EMX2, CALB2,
SOX1, ISL1, FGF2, TECTB, SOX2, GJB2, EMX1, OLIG1, GRP, BMP4, OTOG, SOX10, NUMB, NEUROG1, TCOF1, FGF1, MNX1, GBX2, NEUROD1, CALB1, B3GAT1, NCAM1, MYO15A, MAP2, DLL1,
LHX2, MYO6, WNT1, FOXB1, NTF3, RBFOX3, C2orf80, OTOL1, BDNF, EN1, CDH7, FOXRED1, PROX1, RELN, PARD3, EN2, NOG, FGF17, PCNA, ASPM, FGF10, CDH19, TH, LFNG, FABP7,
CDH4, DDX54, PCDH15, GNGT2, ESPN, AMBRA1, MAP1B, SOX3, HOXB1, FGFR3, DCHS1, SHROOM3, SELENOH, SMARCB1, NTN1, GLI3, PDGFRA, NGF, RTL9, TBR1, SIX3, NEUROG2, HOXA2, PROM1, FN1,
GJB6, ARFGEF2, WNT2B, SIX6, TP53, AFDN, JAG2, PTF1A, VAX2, TAL1, OLIG3, ELMOD3, GPSM2, CDH20, PRTG, DCX, PRDM7, FGFR1, CCDC50, HHLA1, TMIE, OTOP1, LINC01551, GLB1, VANGL2,
VAX1, NPS, NOTCH3, MSRB3, GAP43, PAFAH1B1, DBX1, TMTC1, JAG1, FOXD3, LMX1A, IDH1, SOX8, NEO1, INSM1, FGF3, EYA1, NDEL1, NOTCH4, GLI1, OTX1, SCG5, WDR43, NTF4, MAP3K4,
AP1B1, ARL13B, PLS1, RBM4B, FHOD3, PCDH10, GPSM3, CNOT12, LHX6, SEMA5A, NEFM, CDH11, PAX7, POU3F2, PTCH1, LRRN1, SOX9, KIAA1549, HMX3, CCNG1, DHCR24, MITF, CDH6, TAC1, POU3F3,
FGFR2, MCPH1, NDE1, DICER1, DLX1, VIP, ACHE, MIR183, NAPA, LRP2, PHGDH, FGF20, CDK5RAP2, NEUROD2, TAL2, ISL2, STAT3, ALDH1A3, ZCCHC12, CPAP, ZNF239, ZNF233, GSX2, NID1, PROM2,
PCDH11Y, ATP6V1E1, SLC1A3, NNAT, EGFR, NUP50P1, PVALB, NKX2-1, SOX21, PCDH7, CHAT, PCDH11X, TNC, SEMA3A, PCDH9, COCH, CHGA, HMG20B, GJA1, ARHGAP12, CTNNA1, GRXCR1, WDR1, NUP50, SEMA3F,
DMRTA2, GALC, KCTD13, CHRD, FAT4, DECR1, ANO8, CD99, SIX1, LMX1B, CASP3, DOC2A, MDK, NOTCH2NLA, PHOX2A, KCTD10, NOTCH2, MSX1, TUBG1, TULP3, LLGL1, ZNF664, PRDM4, CELSR1, LHX3,
PTPRS, CDH23, GAD1, MSX2, INA, GPC4, SCGB1A1, CNTN2, SDC2, GFI1, OSCAR, TJP1, CDX4, RTP1, MYH15, NEUROD4, MIB1, ARHGEF18, SOX13, CNTF, CHRNA10, LRCH4, NELL2, P2RX2, SPRY2,
KCNA5, AFP, ADCYAP1, MPRIP, GSX1, NHLH1, EPHA4, UNC5A, RARS1, EWSR1, GATA3, SST, EFNB1, HNF4A, ZNF74, HEY1, NECTIN2, SLC18A3, USP25, IGF2BP1, SOX11, DBX2, NKX6-2, TTR, KCNQ4,
TMOD2, DNTT, MBP, ATP6V1B2, OTOS, BMP7, HSF5, HES3, POU4F2, PLXDC2, EPS15L1, HSPB8, LIN7C, CLMN, LIN7A, APBB2, RGMA, FZD6, DNM2, CECR2, SLITRK6, FOXJ1, HES6, FJX1, NET1,
RAX, TRIM3, IRX6, ADAM23, FUT4, MARCKSL1, MAFB, AQP6, LBX2, CD44, PDE1C, KIF20B, TNFRSF19, IGSF9, SEMA4F, ALDH1A2, LRIG2, CD34, FZD10, CTNND2, RDX, DOC2B, DCC, NELFB, GNAT3,
H3-7, SLC12A7, ANGPTL5, ADGRA2, ROBO1, H3-3A, H3-3B, KCNA2, ZFYVE27, NECTIN1, CNGA2, NTNG1, CDH12, SLC24A5, IFT172, ARHGEF11, PLXNB3, SCN4B, NOXO1, PCDH19, DFFB, LRRC26, NPY, WNT8B, MIR96,
OTOA, LAMB2, DRAXIN, SPRY3, DLX5, BARHL2, TGFB1, CCT3, SLC17A6, S1PR5, FZD9, IGF1, GABRP, GLI2, EPHB3, NUAK2, NOX3, SLC17A7, ADCY2, KLF10, CNTFR, PCNP, CDH1, CHRNA9, HOXB2,
NR2F1, LRIG3, CDKN2D, PRIMA1, CDKN1B, FZD1, NGFR, CALM3, CALM2, CALM1, ST8SIA4, SSTR3, PSEN1, CRB1, MYCN, IRX3, ATP1B2, ATP6V1A, POU4F1, TSC2, GLUL, PLP1, LDB2, ANO3, PAX5,
HOXC8, KLF4, ELAVL3, HMX2, PJA1, RNPS1, ELSPBP1, OTOR, GNAO1, SCUBE2, PTCH2, NRP2, TAMALIN, MDM2, RICTOR, BTAF1, TECTA, CDH22, NCAN, RBPJ, FGF11, FOXP2, KPTN, MARCKS, GAD2,
ARHGAP17, PDYN, SULF1, SFRP2, ADAM22, RIC3, NR6A1, CRB2, WDR62, AQP5, NEFH, CDH9, CITED2, MAP4, EFNB3, BLOC1S6, NPAT, BHLHE23, MAG, ALX3, NEK4, RGMB, PBX1, KCNK1, SMO,
NPAS1, LHX1, KCNC4, COQ7, TRIM33, TUBA1A, DSP, ADAM28, EFNA5, FOXP4, HCN1, PTPRZ1, CTBP2, CHD7, NPAS3, LIFR, RHO, HSF2, CCK, JUN, CRX, NRCAM, PRICKLE2, NRARP, BMP2,
CHMP4B, BMPR1B, WNT3A, TUB, BCHE, REEP1, VSX1, TAOK1, TYRP1, KDM2B, ALPP, FEV, PTN, MECOM, NEUROG3, ACTB, CEBPG, RET, CDK4, PLA2G12A, PTPRJ, GDNF, DBH, SIM1, SCN8A,
TMEM11, GPR139, RSPO3, HOMER3, SEBOX, KCNC1, AQR, CNTNAP1, EPHB2, GATA2, PTP4A2, NOP56, GRIK1, SP8, ZEB2, EFNA2, UPK3A, GRIA1, DBF4, NOP2, STMN3, ACTG1, POMC, KCNJ10, KIFAP3,
VASP, FGF9, PSIP1, FLI1, SFRP1, HOXA1, GMNN, TFAP2A, ALPG, CDC42, SEMA3D, ALPL, TGFB2, CRIP2, EBF1, ELF2, PDE3B, MYCL, ANK1, CCND1, GUCY2D, PCDH8, TGIF2, FOXC1, CBS,
SUN1, MSN, NTNG2, FKBP8, CHMP4A, CHRM5, INS, PPP1R12A, DIAPH2, ADAM9, NFE2L3, NOVA1, MBNL2, CUX1, OTP, OPRD1, EP400, SOX5, GRHL2, JARID2, FBXO2, DLG5, SCGB3A2, MRAP, CEND1,
PCDH17, SLC4A7, IGF2, SNW1, MYOD1, FGFR4, GRIA3, HSPA4, ITIH3, REG3G, P2RX3, ARL2, MT1M, ERBB4, BRD1, TULP1, PDE3A, PPM1A, GAB1, NLRP10, ADAM10, ST18, EPHA8, GPC3, POLR1D,
WHRN, MPHOSPH10, ADRB1, NEU3, TPCN1, KLHL29, PYY, ADRB3, CD177, PCCA, CFLAR, EIF2AK3, CREB1, B3GNT4, LGALS4, ADM, RAMP1, CALCB, PCSK1, CLCF1, PENK, GMEB1, CPEB2, ADRA1A, NEU1,
HOXC6, ST6GALNAC4, EDN2, HOXB3, CASP9, ADM2, VOPP1, GRIK5, MMP10, ANP32CP, PARP1, TXNL1, BAX, IAPP, ADRA1B, PPY, CALCRL, TNFSF10, ZSCAN1, LGALS1, GRIK3, B3GNT3, RAMP2, CHRM1, APP,
MZF1, SULT1A3, GRB2, DRD4, S100A4, BAG3, PCSK2, MCRIP2, B3GNT1, EDNRA, NCSTN, PI3, CCNB1, ITGA6, IGFBP2, RXFP4, EDN3, HOXB4, ANXA5, GLYCTK, NFIC, NFIX, ETS2, GSK3B, LRATD2,
HAS1, GCGR, IGF2BP3, CCL1, AKT1, RAMP3, LGALS3, TF, INSL5, HDAC2, IGKV1-17, NEUROD6, THTPA, GRIK2, HNRNPF, DOCK6, NSMCE2, ABCB5, CDC25C, PSAP, RNASEH2A, NPFFR1, RAB4A, TRPC5, BIRC5,
SOD2, MIR186, MTA2, SULT1A4, PIAS4, ID1, UGCG, HNRNPC, HHAT, CTSV, DFFA, GNA15, FURIN, EMG1, NFKBIE, GNA11, TPPP, RBBP4, HTATIP2, CTF1, LDB3, RASSF1, FOS, VDAC2, NPY5R,
TARDBP, PIAS2, CAT, GYS1, INSR, FAXDC2, EGR1, TRIB1, MAPK1, HIF1A, ELANE, CKAP5, APH1A, KIF1A, RXFP3, IGF1R, CASP2, NPY2R, USH1C, VIPR2, DRD5, ATF1, NUP214, SEMA3C, SCG2,
CASP8, KIF1B, MELTF, PSENEN, LGALS7B, ECT2, PIAS3, YWHAB, HDAC9, DST, OAS1, NRG1, SFRP5, TLX3, SLC6A2, MAPT, MAPK8, ATF3, A2M, MDC1, RAB11A, EDN1, NOSIP, SPSB1, PIAS1,
SDCBP, CCN3, EPHA5, UBTF, TAT, HCRT, NDUFB9, RLN3, MTSS1, TNF, CASP7, MMP2, EIF2S1, PRMT1, GPX1, PDGFC, CGB7, CGB5, DMBT1, ZYX, CGB3, BCL11B, CGB8, SYCN, DRD1,
NF1, VEGFB, FLII, DDC, DDX19B, MME, MYC, CHGB, DIAPH1, DCXR, BSX, TRRAP, VIPR1, PROK2, ITGA2, NEFL, DAAM1, BRD2, TANK, MEP1B, MEP1A, FHIT, KIRREL2, SRPX2, TNIP1,
MKKS, DLL3, ZFHX3, PATJ, RCVRN, CYCS, PIDD1, RPGRIP1L, ITGA7, LAMA2, GDF7, TDO2, KLF15, LMO1, PLA2G1B, SPARC, SPTBN1, CDKN2A, CD81, BCAT1, SH3GL2, IL6ST, CGN, EXT2, QKI,
FADD, PALS1, APLP1, RHBG, AHRR, ODC1, CNTN6, ATOH7, TAB1, ID2, SRRM2, CXCL12, CTNNB1, DNMT3B, CTSA, CKAP2, PTPN3, ZIC2, VAV1, CDKN1A, SNAP25, SNORA29, HRAS, CDON, SNHG12,
CLDN1, HNRNPU, ITIH4, MECP2, RB1, CNTLN, PPP1R15A, TGFB3, GET4, PDPN, TBX2, HAT1, CARD17P, AGR2, SPDEF, CAV1, ASRGL1, MMP13, MAT2A, H4C2, H4C14, H4C9, H4C6, H4C3, H4C8,
H4C5, H4C11, H4C15, H4C12, H4C1, H4C4, HOXA5, H4C13, ETFA, H4C16

Set: neuroepithelium
1: Simple columnar epithelium made up of cells specialized to serve as sensory cells for the reception of external stimuli, as the sensory cells of the cochlea, vestibule, nasal mucosa, and tongue. 2: The epithelium of the ectoderm, from which the central nervous system is developed. (BRENDA Tissue and Enzyme Source Ontology, BTO_0000314)
